Organism: Homo sapiens
Source: GeneSigDB
Tissue: Stem Cell
Study organism: Human
Platform: affy_U133Plus2
Source paper: PMID 20077526, TableS41

Genes (284):
AC011043.1, AC016683.6, AC016757.1, AC083799.1, AC090774.1, ACSM3, ACVR1, AGPAT5, AKAP17A, AL353715.1, AMMECR1, ANKRD1, AP1S2, APOBEC3B, ARHGAP27, ARHGEF19, ARID1B, ARMC9, ARMCX3, ASMTL, ASPM, ATP2A2, ATP5IF1, ATP6V1C1, ATP8B3,
B4GALT4, BCL6, BEND7, BMAL1, BPNT2, BX004987.5, C6orf62, CA13, CA2, CAMK1D, CBX5, CCN3, CD24P4, CDC42EP4, CHCHD7, CHD7, COL6A1, COL6A3, CPVL, CRACD, CREBZF, CRYBG1, CTDSP2, CTHRC1, CYB5B,
CYP24A1, DCLK1, DDIT4L, DDX52, DDX60, DECR1, DHRS3, DKK1, DPY19L4, DRC8, DSC2, DUS4L, DUSP6, EFCAB11, EFNA4, EFNA5, ELAC1, ELAPOR1, EMC2, EMP1, EP400P1, EPHX4, ERVK3-1, EVA1A, EXOSC6,
EXPH5, FBXO6, FCHO2, FGD6, FOSL2, FOXC1, FOXO1, FXYD3, FZD3, GCHFR, GCNT1, GEM, GEMIN8, GGH, GGPS1, GLIS3, GPATCH2, GPM6A, GPR87, GRHL2, HCFC2, HK2, HOXB8, IFNLR1, IGF2BP3,
IQGAP2, IRAK2, ISL1, ITGB5, ITPR1, ITPRID2, JADE1, JAG1, JAZF1, JHY, KBTBD11, KCNH2, KCTD15, KIAA1671, KIZ, KLHL7, KPNB1, KRT23, LACTB2, LAMA5, LOXL2, LOXL4, LPAR5, LRATD2, LRRC37A2,
LYN, MAL2, MAMDC2, MAN1A1, MAP4K4, MARCKS, MAST4, MBD2, MCPH1, MECOM, MID1, MIPOL1, MIR601, MIR9-1HG, MITF, MMD, MOCOS, MPZL2, MROH1, MSR1, MSX1, MTAP, MTFR1, NABP1, NBR1,
NCOA2, NEAT1, NFE2L3, NFIB, NFYC, NLRP4, NR3C1, OSR2, OTUD6B-AS1, OVOL1, OXR1, PABIR2, PARP8, PAWR, PCDH7, PCGF2, PDGFC, PDLIM5, PEG10, PHLDB2, PLPP3, PPM1A, PPP1R16A, PRKACB, PRKAR1B,
PRKX, PUDP, RAB2A, RAB38, RAPGEF2, RBCK1, RBIS, RBM47, RBMS1, RCBTB2, RGCC, RIPK2, RP11-108M9.4, RP11-166D19.1, RP11-277L2.2, RP11-325D5.3, RP11-458D21.5, RP11-673E1.3, RP11-706O15.5, RP11-796I2.2, RP11-87L10.1, RPP30, RPS24, RPS6KA2, RSF1,
S100A14, SAV1, SCARB1, SDCBP, SDR16C5, SEC24A, SEMA3A, SENP6, SERPINE1, SERPINH1, SHROOM3, SIN3A, SIPA1L2, SLC16A14, SLC16A6, SLC25A21, SLC2A3, SLC30A1, SLC39A4, SLC68A1, SMARCA2, SMPDL3A, SNHG26, SNORD3C, SNTB1,
SOX4, SPATA20, SPINK2, SPTLC1, SRSF1, SRSF7, STC2, STXBP6, SUMO3, SUSD2, SYBU, SYK, SYT1, SZT2, TACC2, TACSTD2, TAF11, TANC2, TBC1D31, TBCCD1, TBL1XR1, TBX3, TEAD3, THBS1, TLE1,
TLE3, TM7SF2, TMEM201, TMEM41B, TPM2, TPM3, TRAPPC2, TRNT1, TROAP, TSFM, TSPAN13, TTC12, UBALD2, UBE2I, UNK, UPP1, UQCRB, VCPIP1, VDR, VIRMA, VPS8, VSNL1, WDR33, WDR76, XYLT2,
YIPF5, Y_RNA, ZBED2, ZC3HAV1L, ZC4H2, ZFTRAF1, ZFYVE28, ZNF226, ZNF618

Signature: StemCell_Hao09_359genes
Supplementary Table S4. The differential genes between SW480/EGFP and SCP58 (SW480/EGFP vs. SCP58)
